GO term: ciliary transition zone assembly
Species: Rattus norvegicus
Database: Gene Ontology annotations
Description: The aggregation, arrangement and bonding together of a set of components to form a ciliary transition zone.
Identifier: GO:1905349
Synonyms: cilial transition zone assembly; cilial transition zone formation; ciliary transition zone formation; cilium transition zone assembly; cilium transition zone formation
Parent terms: is a cellular component assembly; part of cilium assembly
Aspect: biological process
Evidence codes: ISO sequence orthology

Genes annotated directly (3):
- Ccdc66 (coiled-coil domain containing 66): involved in, ISO
- Cep290 (centrosomal protein 290): acts upstream of or within, ISO
- Dzip1l (DAZ interacting zinc finger protein 1-like): acts upstream of or within, ISO
